Set: NIRAPARIB
Species: Homo sapiens
Database: Enrichr library DGIdb Drug Targets 2024
Set type: protein targets of a drug or compound
Resource: https://dgidb.org/

Genes (11):
ARID1A, ATM, ATR, BRCA1, BRCA2, IDH1, MYCN, PARP1, PARP2, PTEN, SLFN11
